GO term: malate dehydrogenase (decarboxylating) (NADP+) activity
Species: Sus scrofa
Database: Gene Ontology annotations
Description: Catalysis of the reaction: (S)-malate + NADP+ = pyruvate + CO2 + NADPH.
Identifier: GO:0004473
Parent terms: is a malic enzyme activity; is a oxidoreductase activity, acting on the CH-OH group of donors, NAD or NADP as acceptor
Aspect: molecular function
Evidence codes: IBA biological aspect of ancestor; IEA electronic annotation; ISS sequence or structural similarity

Genes annotated directly (2):
- ME1 (malic enzyme 1): enables, IEA; IBA; ISS
- ME3 (malic enzyme 3): enables, IEA; IBA
